Organism: Homo sapiens
Source: Gene Ontology annotations
Aspect: biological process
Evidence codes: IBA biological aspect of ancestor; IDA direct assay; IEA electronic annotation; IMP mutant phenotype; ISS sequence or structural similarity; NAS non-traceable author statement; TAS traceable author statement

Genes annotated directly (18):
- ABCC8 (ATP binding cassette subfamily C member 8): involved in, IEA
- ARRB1 (arrestin beta 1): involved in, IDA PMID:40446798
- CARTPT (CART prepropeptide): involved in, IDA PMID:11711504
- CPT1A (carnitine palmitoyltransferase 1A): involved in, ISS
- FOXA3 (forkhead box A3): involved in, TAS PMID:9369482
- FOXK1 (forkhead box K1): involved in, IDA PMID:29861159; IDA PMID:30700909
- FOXO1 (forkhead box O1): involved in, ISS PMID:22510882
- GCG (glucagon): involved in, IDA PMID:22037645; IBA
- GCKR (glucokinase regulator): involved in, IBA
- GNAS (GNAS complex locus): involved in, IDA PMID:40446798
- HIF1A (hypoxia inducible factor 1 subunit alpha): involved in, IDA PMID:30125331
- HKDC1 (hexokinase domain containing 1): involved in, IDA PMID:30517626; IEA; IBA
- MIR103A1 (microRNA 103a-1): involved in, ISS (occurs in liver) PMID:24000013
- MRGPRE (MAS related GPR family member E): involved in, IDA PMID:40446798
- NR1D1 (nuclear receptor subfamily 1 group D member 1): involved in, IMP PMID:18006707
- NR1H4 (nuclear receptor subfamily 1 group H member 4): involved in, IEA
- OR5V1 (olfactory receptor family 5 subfamily V member 1): involved in, ISS
- PPARGC1A (PPARG coactivator 1 alpha): involved in, NAS PMID:11854298

Genes annotated directly: involved in, ISS; IEA (9):
ATF2, FOXK2, LRRC8A, LRRC8D, NGFR, NUCKS1, PIK3R1, PIK3R2, SIRT1

Genes annotated directly: involved in, IEA; IBA (4):
GCK, HK1, HK2, HK3

Further genes annotated to more specific terms (82):
ADCY8, AGER, CASR, CGA, CLTRN, CMA1, COL1A1, CYBA, CYP7A1, ENDOG, ERN1, FIS1, FOXO3, FSHB, FSHR, GAS6, GATA4, GCLC, GCLM, GHRHR, GLCCI1, GPER1, GPX1, HNF1A, IGF1R,
IRS2, KAT5, KCNB1, LIN28A, MIR146A, MIR15A, MIR16-1, MIR320A, MIR320B1, MIR320B2, MIR320C1, MIR320C2, MIR320D1, MIR320D2, MIR320E, MIR337, MIRLET7G, MLXIPL, NCF1, NKX6-1, NPPA, NPTX1, OGT, OPRK1, PAX2,
PCK1, PCK2, PDX1, PRKAA1, PRKAA2, PRKACA, PTPRN, PTPRN2, RAB11B, RAB11FIP2, RAB11FIP5, RACK1, RPTOR, SELENOT, SERPINF1, SLC12A7, SLC29A1, SLC39A14, SMAD3, SMAD4, SOX4, SRF, TGFB1, TRA2B, TREM2,
UCP2, UNC13B, USF1, USF2, XBP1, ZBTB20, ZNF236

GO term: intracellular glucose homeostasis
A homeostatic process involved in the maintenance of a steady state level of glucose within a cell.
Identifier: GO:0001678
Synonyms: cell glucose homeostasis; cellular glucose homeostasis
Parent terms: is a glucose homeostasis; is a intracellular chemical homeostasis
Child terms with annotated genes: cellular response to glucose stimulus (82)
